Gene set: COV504
Species: Homo sapiens
Database: Harmonizome dataset CCLE Cell Line Gene Mutation Profiles
Description: cell line derived from ovary (Cancer Cell Line Encyclopedia)
Set type: cell line
Association: gene-cell line associations by mutation of gene in cell line
Measurement: gene mutation by hybrid capture sequencing

Genes (71):
TSC2, RBPJ, FLI1, MAP3K14, CARD10, PDE4DIP, ADAM17, PAX3, TFEB, AKAP9, MAPKAPK3, LCP1, MIEN1, NR1H2, PRKCA, XPO5, FGFR3, STK36, MLLT3, TRPS1, LZTR1, HNF1A, MSH3, DDR2, ALPK2,
MAPK6, FN1, ETV1, RBL2, HSP90B1, MAP2K1, RECQL4, ADCK1, MCM4, PDK4, EPHB6, CSF1R, NOTCH4, CACNB2, PIK3C2G, KMT2C, CNTN6, EXT1, CAMK2A, TP53, TMEM123, GSDME, VEGFC, PMS1, TP63,
SLC6A8, PHOX2B, CXCR2, GRIA3, MAMDC4, BLM, DSTYK, PRKDC, KLK7, NCAM1, NPR1, EPHA6, MAP3K1, PXDN, CLTCL1, MAML3, EPHA5, RUNX1, ILK, ITPR2, ADAM28
